Organism: Mus musculus
Source: RegNetwork

Targets (1):
Jarid2

Regulator: Zkscan17 (zinc finger with KRAB and SCAN domains 17)
